microRNA set: FGF21
Species: Homo sapiens
Database: miEAA, TransmiR Transcription factors precursor

microRNAs (2):
hsa-mir-33a, hsa-mir-33b
